Term: phagocyte
Species: Homo sapiens
Database: TISSUES (Jensen lab), knowledge channel; confidence from 1 to 5
Description: A cell, as a white blood cell, that engulfs and consumes foreign material, as microorganisms, and debris.
Identifier: BTO:0001044
Parent terms: is a hematopoietic cell
Child terms with annotated genes: neutrophil (31); mononuclear phagocyte (72)
Aspect: BrendaTissueOBO

Genes annotated directly: confidence 4, UniProtKB-RC (98):
ADAM17, ARHGDIA, ARIH1, ATP10D, AZU1, BANP, BLTP1, C1QA, C1QC, CCL17, CCL23, CCR1, CCR3, CCRL2, CD164, CD27, CD300E, CD300LD, CDC42, CEACAM1, CLEC10A, CLEC17A, CLIP1, CTSG, CXCL1,
CXCL11, CXCL3, CXCL5, CXCL8, CXCL9, CXCR4, CYSLTR1, DCSTAMP, DUSP7, ELANE, FBP1, FPR2, GCA, GPR171, H3BML4_HUMAN, HCAR3, HHEX, IFNAR2, IL1B, IRF8, LCN2, LILRB2, LILRB3, LILRB4, LITAF,
LTC4S, LY6E, LY86, MARK3, MECOM, MMP8, MMP9, MT1H, NFKBIA, NFKBIZ, OAS3, OASL, PARG, PDE4A, PEAK3, PIK3C2B, PLBD1, PPBP, PRCC, PRTN3, PTK2B, RAC2, RC3H2, RUNX1, RUNX1T1,
RUVBL1, S100A12, S100A8, SCO2, SELPLG, SERPINB2, SIGLEC1, SIRPA, SIRPB1, SMAP2, SNAP23, STX4, TFE3, TNFRSF1A, TNFSF13B, TNIP3, TOR2A, TREM1, TXN, VNN2, VNN3P, ZNF688, ZNF785
